Organism: Caenorhabditis elegans
Source: WormBase anatomy annotations

Genes expressed here: enriched, WBPaper00061651 (81):
ahr-1 aip-1 aqp-7 ast-1 B0563.6 blos-2 C15C8.5 C50F7.5 cab-1 cal-2 chdp-1 cpna-5 D1081.4 D2023.3 DH11.5 exc-9 F07H5.4 F09F9.5 F20D6.8 F35B12.10 F45E1.1 F54F12.2 flp-34 fox-1 frm-1
frm-10 ftt-2 gcy-35 glb-15 glb-18 gpla-1 H14E04.2 hsp-16.41 hum-2 ida-1 ins-17 K09F6.10 K09F6.13 knl-1 lad-2 lec-2 lim-9 lmd-3 lst-4 nep-16 nlp-20 pept-3 rgs-2 rskn-1 scp-1
spc-1 sup-1 T02E9.5 T04C9.1 T19C3.3 T27A10.2 tba-1 tbb-2 tbx-2 tent-5 tsp-7 ttll-12 twf-2 twk-48 twk-49 ubql-1 unc-104 unc-115 unc-54 unc-70 unc-86 W05B5.1 W05G11.8 xbp-1 Y43F8B.2
Y55B1BR.6 Y66C5A.1 zag-1 ZC21.10 ZK265.7 ZK353.10

Further genes annotated to more specific terms (189):
pssy-1, K08E4.2, hecw-1, W05E10.2, ced-8, H16D19.5, C30A5.16, W01B11.1, ceh-39, F32A6.10, try-16, T19A5.3, lgc-38, R07E4.1, hhat-2, acr-12, Y106G6G.2, rhgf-1, clp-4, Y54G11A.19, F01D5.8, C17H12.10, exp-2, F15G9.1, C08D8.7,
ben-1, nssp-76, C25B8.8, lge-1, F36G3.3, cho-1, sue-1, sup-9, Y47A7.2, frpr-18, dma-1, nanp-1, T15B12.1, irk-1, cdk-14, dop-1, ceh-82, ceh-18, sem-4, ceh-38, ZK353.4, Y41C4A.32, Y116F11A.6, K10G9.2, nob-1,
atln-2, unc-77, T24D5.2, F40A3.7, ceh-88, igcm-2, glb-6, Y54H5A.2, R10E11.5, nlp-79, H16D19.4, Y57G11C.20, ppk-3, gmeb-2, pxn-1, eva-1, cah-6, F46C5.2, nssp-70, twk-39, lin-41, exc-7, smrd-1, cest-19, egl-23,
ceh-30, php-3, let-756, pdf-1, H04J21.1, F14D7.4, znf-474, unc-53, txt-13, unc-9, K09F6.9, bam-2, srm-1, Y43F8B.11, ZK813.4, acr-5, fbxa-137, C49G7.12, flp-8, T09B9.5, ceh-100, H43I07.4, hst-3.2, Y54G11A.1, inx-7,
F20B6.4, ceh-74, nssp-23, W10C4.1, ceh-89, srg-31, npr-4, ceh-21, F59B2.8, C25H3.1, nra-1, snx-17, Y56A3A.41, hum-5, linc-10, C17F3.3, unc-17, T27C10.8, ZC581.9, gpr-158, F46B6.2, stl-1, nlp-45, nekl-4, odr-2,
nas-10, inx-13, R05G6.1, fer-1, ceh-41, ceh-48, Y73F8A.33, glr-5, efn-2, lim-4, unc-33, unc-32, mtq-2, nlp-9, syg-2, Y38H6A.5, F35H12.6, arrd-17, dyf-7, egl-5, grl-8, mec-1, gpa-10, grl-9, F13D12.10,
C30A5.4, K09F6.15, R07D5.2, C17F4.8, egl-46, mec-12, Y43F4A.1, M03B6.1, B0563.7, H16D19.7, srab-14, C15B12.2, sto-2, srx-113, clp-3, unc-47, mop-25.3, Y48G8AR.2, ceh-58, sbds-1, mec-7, egl-2, pde-1, EGAP1.1, ceh-44,
R07B1.11, F10E7.9, K02D10.3, C17H12.5, oig-5, nssp-35, acy-4, F14F9.3, Y61A9LA.1, flp-14, daf-1, ser-2, T05C1.2, F29B9.5

Structure: PLN
Neuron class of two neurons with cell bodies situated in the lumbar ganglion.
Identifier: WBbt:0006855
Parent terms: is a cholinergic neuron
Child terms with annotated genes: PLNR (49); PLNL (236)
